GO term: intrinsic apoptotic signaling pathway
Species: Sus scrofa
Database: Gene Ontology annotations
Description: The series of molecular signals in which an intracellular signal is conveyed to trigger the apoptotic death of a cell. The pathway starts with reception of an intracellular signal (e.g. DNA damage, endoplasmic reticulum stress, oxidative stress etc.), and ends when the execution phase of apoptosis is triggered. The intrinsic apoptotic signaling pathway is crucially regulated by permeabilization of the mitochondrial outer membrane (MOMP).
Identifier: GO:0097193
Synonyms: intrinsic apoptotic pathway; intrinsic apoptotic signalling pathway; mitochondrial-mediated apoptotic pathway
Parent terms: is a intracellular signal transduction; is a apoptotic signaling pathway
Child terms with annotated genes: intrinsic apoptotic signaling pathway in response to osmotic stress (1); intrinsic apoptotic signaling pathway in response to DNA damage (37); intrinsic apoptotic signaling pathway in response to oxidative stress (8); intrinsic apoptotic signaling pathway in response to endoplasmic reticulum stress (14); intrinsic apoptotic signaling pathway by p53 class mediator (27); intrinsic apoptotic signaling pathway in response to hypoxia (2)
Aspect: biological process
Evidence codes: IBA biological aspect of ancestor; IEA electronic annotation; ISS sequence or structural similarity

Genes annotated directly (5):
- A0A8W4FJ75: involved in, IBA
- CLU (clusterin): involved in, ISS
- IFI6 (interferon alpha inducible protein 6): involved in, IBA; IEA
- MLLT11 (MLLT11 transcription factor 7 cofactor): involved in, ISS; IEA
- MYC (MYC proto-oncogene, bHLH transcription factor): involved in, ISS

Genes annotated directly: involved in, IEA (12):
BAD, BAX, BBC3, CASP3, CASP9, CDKN1A, COA8, DDX3X, DIABLO, HIP1R, HTRA2, LAPTM5

Further genes annotated to more specific terms (64):
TP53, ERO1A, BAK1, KDSR, CASP6, ITPR1, TOPORS, IER3, CYP1B1, SELENOK, TNFRSF1B, STK24, BAG6, TMEM109, MYBBP1A, SNW1, HIC1, TMEM117, EP300, CHAC1, BOK, TP63, ATM, HINT1, BCL2L1,
TP73, AEN, BCL2L10, PML, PRKDC, DYRK2, FNIP2, TP53BP2, HIPK1, BCL2L11, DDIT4, PDCD10, ATF4, MAP3K5, GSKIP, ZDHHC18, ATF2, ERN2, BNIP3, CDIP1, CHEK2, ZNF622, RRP8, IKBKE, BCL2L2,
RPS27L, JMY, POU4F1, BRSK2, PHLDA3, TMEM238L, DAB2IP, HIPK2, EPHA2, DAXX, PPP1R13B, STK11, E2F1, PDK2
